Lung_not_cancer_Bhattacharya09_220genes_FEV1inCOPD
Homo sapiens, GeneSigDB

SuppTable 3a. Gene annotation and significance scores for the 220 probe sets showing significant correlation between gene expression and FEV1 in COPD cases and control subjects

Tissue: Lung not cancer
Study organism: Human
Platform: affy_U133Plus2
Source paper: PMID 18849563, SuppTable3a1

Genes (178):
ABHD6, AC000099.1, AC003029.1, AC010547.1, AC012652.1, AC024597.1, ADAMDEC1, ADCYAP1, AL360181.1, AL603926.1, AMIGO2, ANGEL1, ANKRD6, AP000251.2, APBB2, APOBEC1, ARHGEF12, ARPC5, ATF7, ATP13A4, ATP6V0A2, ATXN3, AUNIP, BCAP29, BHLHE22,
BKGD, BUB1, BX248098.1, C1QTNF7, CBLN1, CCDC169, CCDC180, CEP126, CHRNA10, CHRNB3, CIRBP, CLEC4D, COL10A1, COX11, COX14, CR1, CREBZF, CSPP1, CYP4V2, DAAM1, DDHD2, DEFB119, DEMA1, DLC1, DMAC2L,
DNAH10, EFCAB7, EI24, ELAC1, ELP1, EPHA4, ERMP1, FAT3, FBLN7, FOXP1, GABBR2, GALNTL6, GDPD1, GET4, GKAP1, GOLGA6L1, GOLM2, GPR52, GSTCD, GTF2H2C, H2AJ, HHEX, HNRNPC, HPGD, IFT20,
IGHG1, IL24, KANK3, KDM1A, KHDC1, KIF3A, KITLG, KLF8, KLHDC10, KLHL22, KPNA1, LARP7, LCMT1, LEPROT, LETMD1, LGALS8, LINC00301, LMAN1L, LPAL2, LRP1B, LRP5, LSP1, LTBP4, MASP2, MCUR1,
MDS2, MECP2, MIR570, MITF, MR1, MRPS25, MRPS9, MS4A1, MTARC2, MTERF2, MYT1, NAA35, NAPEPLD, NSMCE4A, NT5C1B, NT5C1B-RDH14, NT5DC4, OSGEPL1, OTX1, PGA5, PHKB, PLEKHH2, PPP3CC, PRTG, PTCH1,
PYHIN1, PYROXD1, RARA, RBBP6, RHOT1, RMST, ROBO1, RP11-157E14.1, RP11-372E1.4, RP11-38P22.2, RP11-453E17.1, RP11-767N6.7, RP11-785H5.1, RP11-93L9.1, RP5-1027G4.3, RP5-855F14.1, RP9, RUNX1T1, SEMA6D, SEPHS1, SERF1A, SH3GL3, SHMT1, SLA2, SLC12A3,
SLC17A4, SLC2A3, SLC2A5, SLITRK6, SOX4, SPAM1, SRCIN1, SRSF8, TAS2R14, TFAP2D, TLCD5, TMEM150C, TMEM62, TNFSF18, UBTF, WBP4, WFDC10A, YY1, ZCRB1, ZFP14, ZNF177, ZNF204P, ZNF23, ZNF248, ZNF30,
ZNF302, ZNF44, ZNRF1
